CMK2
Saccharomyces cerevisiae, YeastEnrichr library PPI Hubs BioGRID 2018

Set type: interaction partners of the named gene

Genes (75):
- TPK2 (cAMP-dependent protein kinase catalytic subunit TPK2)
- PKP2 (protein kinase PKP2)
- GRE3 (trifunctional aldehyde reductase/xylose reductase/glucose 1-dehydrogenase (NADP(+)))
- LSM1 (Lsm1p)
- CDA1 (chitin deacetylase CDA1)
- ERS1 (cystinosin-like protein ERS1)
- PKH2 (serine/threonine protein kinase PKH2)
- SOD2 (superoxide dismutase SOD2)
- NAB2 (mRNA-binding protein NAB2)
- SGT1 (co-chaperone SGT1)
- RPO26 (DNA-directed RNA polymerase core subunit RPO26)
- STE11 (mitogen-activated protein kinase kinase kinase STE11)
- JIP5 (Jip5p)
- URN1 (Urn1p)
- CMR3 (Cmr3p)
- SYF1 (mRNA splicing protein SYF1)
- VMA13 (H(+)-transporting V1 sector ATPase subunit H)
- DBR1 (RNA lariat debranching enzyme)
- NSR1 (Nsr1p)
- AIM4 (Aim4p)
- NUP53 (FG-nucleoporin NUP53)
- PHO85 (cyclin-dependent serine/threonine-protein kinase PHO85)
- CCR4 (CCR4-NOT core exoribonuclease subunit CCR4)
- AVT6 (aspartate/glutamate transporter)
- YML096W (putative asparagine synthase)
- VFA1 (Vfa1p)
- GPP1 (glycerol-1-phosphatase GPP1)
- ARC18 (Arc18p)
- OPY1 (Opy1p)
- MRP8 (Mrp8p)
- CCT4 (chaperonin-containing T-complex subunit CCT4)
- RPL17B (60S ribosomal protein uL22 RPL17B)
- TVP18 (Tvp18p)
- YBR071W (uncharacterized protein)
- FUS3 (mitogen-activated serine/threonine-protein kinase FUS3)
- YGK3 (serine/threonine protein kinase YGK3)
- LFT1 (Lft1p)
- ATG29 (Atg29p)
- MRP49 (mitochondrial 54S ribosomal protein mL61 MRP49)
- EDE1 (Ede1p)
- VHR2 (Vhr2p)
- GIS2 (mRNA-binding translational activator GIS2)
- NET1 (Net1p)
- PIR1 (beta-1,3-glucan linked protein)
- SPP1 (Spp1p)
- RIM13 (Rim13p)
- KNS1 (serine/threonine protein kinase KNS1)
- PAH1 (phosphatidate phosphatase PAH1)
- CKA1 (casein kinase 2 catalytic subunit CKA1)
- MAG1 (DNA-3-methyladenine glycosylase II)
- MRC1 (chromatin-modulating protein MRC1)
- TPK3 (cAMP-dependent protein kinase catalytic subunit TPK3)
- GRX4 (monothiol glutaredoxin GRX4)
- RTC3 (Rtc3p)
- TDA10 (putative ATP-dependent kinase)
- RPN11 (proteasome regulatory particle lid subunit RPN11)
- HSF1 (stress-responsive transcription factor HSF1)
- DHH1 (DExD/H-box ATP-dependent RNA helicase DHH1)
- SBP1 (Sbp1p)
- YBR220C (uncharacterized protein)
- RFC5 (replication factor C subunit 5)
- PBS2 (mitogen-activated protein kinase kinase PBS2)
- CRM1 (exportin CRM1)
- PUF3 (mRNA-binding protein PUF3)
- TUB4 (gamma-tubulin)
- AKR1 (palmitoyltransferase AKR1)
- DSE3 (Dse3p)
- PUF2 (Puf2p)
- MSN5 (karyopherin MSN5)
- SDL1 (pseudo)
- OXA1 (membrane insertase OXA1)
- CMD1 (calmodulin)
- PSY2 (Psy2p)
- SYP1 (Syp1p)
- RAD2 (ssDNA endodeoxyribonuclease RAD2)
